GO term: tRNA threonylcarbamoyladenosine modification
Species: Candida albicans SC5314
Database: Gene Ontology annotations
Description: The attachment of a carbonyl group and a threonine to the amino group of the adenine residue immediately 3' of the anticodon, in tRNAs that decode ANN codons (where N is any base).
Identifier: GO:0002949
Synonyms: t6A biosynthesis; t6A biosynthetic process; t6A tRNA modification; threonylcarbamoyladenosine anabolism; threonylcarbamoyladenosine biosynthesis; threonylcarbamoyladenosine biosynthetic process
Parent terms: is a tRNA modification
Child terms with annotated genes: mitochondrial tRNA threonylcarbamoyladenosine modification (1)
Aspect: biological process
Evidence codes: IBA biological aspect of ancestor

Genes annotated directly (3):
- CAALFM_C406290WA (chromatin DNA-binding EKC/KEOPS complex subunit): involved in, IBA
- BUD32: involved in, IBA
- CAALFM_C500620WA (uncharacterized protein): involved in, IBA

Further genes annotated to more specific terms (1):
- CAALFM_C400810CA (putative N(6)-L-threonylcarbamoyladenine synthase)
